Organism: Homo sapiens
Source: Harmonizome dataset CCLE Cell Line Gene CNV Profiles
Set type: cell line
Association: gene-cell line associations by copy number variation of gene across cell lines
Measurement: copy number variation by microarray

High copy number (1639):
ARHGAP27, SPATA32, PAPSS2, GPATCH8, MAP3K14-AS1, MAP3K14, SHISA9, LINC01550, PLEKHM1, LINC02914, LINC00523, DLK1, SNORD113-1, MEG8, SNORD113-2, MIR1185-2, MIR376A2, MIR376A1, MIR1193, MIR1197, MIR376C, MIR376B, MIR379, SNORD114-31, SNORD114-30,
SNORD114-20, SNORD114-1, SNORD114-6, SNORD114-5, SNORD114-4, MIR494, MIR337, MIR136, MIR665, MIR889, MIR411, SNORD114-14, MIR539, MIR493, MIR495, MIR300, MIR381, MIR380, MIR323A, MIR2392, MIR654, MIR543, MIR758, MIR1185-1, MIR487B,
SNORD114-22, SNORD114-23, SNORD114-21, SNORD114-26, SNORD114-27, SNORD114-24, SNORD114-25, SNORD114-28, SNORD114-29, MIR299, MIR433, MIR432, MIR431, SNORD113-9, SNORD113-4, SNORD113-5, SNORD113-6, SNORD113-7, RTL1, MIR329-2, MIR329-1, SNORD114-8, MIR127, SNORD114-9, SNORD114-3,
SNORD114-2, SNORD114-7, SNORD114-19, SNORD114-18, SNORD114-13, SNORD114-12, SNORD114-11, SNORD114-10, SNORD114-17, SNORD114-16, SNORD114-15, MIR770, MEG3, MIR409, MIR485, MIR154, MIR134, MIR410, MIR668, MIR369, MIR541, MIR412, MIR496, MIR382, MIR323B,
MIR656, MIR655, MEG9, MIR487A, MIR377, MIR1247, DIO3, DIO3OS, AHNAK, SCGB1A1, CAMK4, SYNE3, GLRX5, SCARNA13, SNHG10, TCL6, TCL1B, TCL1A, GSKIP, PAPOLA, VRK1, AK7, TUNAR, ATG2B, SERPINA3,
SERPINA4, SERPINA5, SERPINA13P, DICER1, MIR3173, C14orf132, BDKRB2, BDKRB1, PRIMA1, COX8C, SERPINA12, GSC, DICER1-AS1, SERPINA11, LYSET, SERPINA6, MOAP1, SERPINA1, PPP4R4, SERPINA10, GON7, IFI27L2, SERPINA9, UBR7, IFI27,
IFI27L1, CCDC197, FAM181A, FAM181A-AS1, BTBD7, DDX24, OTUB2, NDUFB1, ASB2, CPSF2, ATXN3, CHGA, GOLGA5, LGMN, ITPK1-AS1, RIN3, TC2N, FBLN5, TRIP11, CATSPERB, LOC100128568, RFX2, INSIG2, MARCO, EN1,
GPR68, PPP4R3A, DGLUCY, RPS6KA5, SNORA11B, CCDC88C, PSMC1, NRDE2, KCNK13, LINC00642, SLC24A4, MPG, CLMN, DDX18, CCDC93, HNF1A-AS1, HNF1A, C12orf43, OASL, MIR4518, ITGAL, ITPK1, MIR4472-2, MIR620, PEBP1,
RFC5, WSB2, VSIG10, SCTR, D21S2088E, MED13L, GHITM, GPR15LG, RGR, LRIT2, LRIT1, NOS1, RNFT2, HRK, ACADS, COX6A1, PXN-AS1, RPLP0, MIR4498, RAB35, GCN1, PXN, PLA2G1B, MSI1, SIRT4,
SPPL3, TMEM37, DBI, C2orf76, C1QL2, STEAP3, LINC00858, LINC00308, LOC643201, POLR3K, ACSBG2, MLLT1, CALM1, MAP1LC3B2, LINC00173, SPRING1, ZNF658, CDHR1, MIR4700, UNC119B, MLEC, LOC100129345, GATC, TRIAP1, SRSF9,
POP5, CABP1, DYNLL1, NRAV, COQ5, RNF10, RYR3, FBXO21, TESC, LUC7L, IGFBP6, TNS2, ANKRD55, UNC79, SLITRK2, MIR890, MIR891A, MIR891B, MIR888, MIR892A, MIR892B, DIABLO, B3GNT4, IL31, VPS33A,
LRRC43, KSR2, TAOK3, GRIN2A, FUT3, FUT5, FUT6, SNRNP25, MAGEC2, SPANXN4, CCSER2, RHBDF1, TTC7B, CARHSP1, NPRL3, LOC283335, SOAT2, SBNO1, CDK2AP1, MIR514A1, SMIM22, DDX55, ROGDI, GLYR1, UBN1,
EIF4B, DNAAF8, SEPTIN12, ZNF500, RSRC2, HCAR3, HCAR1, HCAR2, KNTC1, MAGEC1, MAGEC3, SPANXD, ADCY9, RFX7, MPHOSPH9, MTRFR, LOC100507091, SPANXN2, SPANXN3, SLITRK4, UBE2NL, HAPSTR1, TMEM186, PMM2, EMP2,
TMEM233, ATF7IP2, MIR4746, UBXN6, CHAF1A, PLIN4, NUDT16L1, HDGFL2, DENR, MIR506, MIR514B, MIR507, MIR508, MIR510, MIR509-2, MIR509-1, MIR509-3, SPANXN1, FMR1, FMR1-AS1, FMR1NB, HBM, HBA1, HBA2, HBQ1,
SNRNP35, RILPL2, RILPL1, MIR3908, KMT5A, TMED2, CLIP1-AS1, CLIP1, ANKS3, HCG4B, ZCCHC8, MIR548I4, PITPNM2, MIR4304, ARL6IP4, OGFOD2, ABCB9, ENTREP2, BAHCC1, ABAT, RABL3, NDUFB4, HGD, GTF2E1, NEDD4,
CORO7-PAM16, CORO7, PAM16, VASN, UBALD1, C16orf96, MGRN1, PHF1, CUTA, ZBTB9, MIR5004, BAK1, SYNGAP1, LINC00336, GGNBP1, DNAJA3, CDIP1, NMRAL1, HMOX2, CFAP221, TMEM177, PTPN4, OPA1-AS1, TEKT5, MIR628,
HLA-DRA, BTNL2, HCG23, PIERCE2, CCDC62, HIP1R, VPS37B, PRKAB1, DNAAF4, HSPB8, LINC00934, CCDC200, TMEM106A, DTNA, NAGPA-AS1, LRG1, PLIN5, KIFC1, APBA2, PIGB, CCPG1, LEMD2, MLN, DNAAF4-CCPG1, MIR1178,
IP6K3, TMEM114, METTL22, STXBP5L, RSL1D1, LITAF, CIT, GSPT1, BICDL1, GLIS2, MAPRE2, SLC39A5, OPA1, NUBP1, TVP23A, NBR1, ZKSCAN2, LINC01016, LOC100294145, PYGO1, PRTG, MIR193B, MIR365A, ERCC4, MRTFB,
HLA-DOA, HLA-DPA1, HLA-DPB1, HLA-DPB2, BRD2, HLA-DMA, HLA-DMB, TSBP1, NAGPA, ALG1, EEF2KMT, C16orf89, SEMA6B, NDUFB2, NDUFB2-AS1, ADCK2, TNP2, PRM1, PRM3, PRM2, KDM7A-DT, WDR46, DAXX, PFDN6, B3GALT4,
RGL2, RPS18, ZBTB22, TAPBP, LOC100190986, NPIPB3, DENND2A, CLEC2L, KLRG2, DEXI, FMC1, RMI2, CIITA, HIPK2, MKRN1, RAB19, SLC37A3, TNFRSF17, LOC100129148, LUC7L2, FMC1-LUC7L2, RAB27A, EVL, DEGS2, SMG1P3,
SLC7A5P2, UQCC2, COL11A2, RXRB, MIR219A1, HSD17B8, HCG25, VPS52, SLC39A7, RING1, MRPS33, LRMDA, BEGAIN, WDR25, SLC25A47, WARS1, SLC25A29, MIR345, YY1, SNN, EPO, PPL, LOC100507501, TFAP4, SRL,
SRRM4, FLRT2, CNPY2, USP7, TXNDC11, PA2G4, ZC3H10, RPL41, RPS26, RAB5B, IKZF4, PMEL, CDK2, SUOX, DGKA, PYM1, SMARCC2, ESYT1, MYL6, MYL6B, IL21R-AS1, GTF3C1, KDM7A, CHP2, IL4R,
ERN2, PLK1, DCTN5, UBFD1, NDUFAB1, PALB2, PARN, LINC00910, AQP8, LCMT1-AS2, LCMT1, LOC554206, SETD3, CCDC85C, TSPAN14, CCNK, IFT56, SEC14L5, EARS2, TBXAS1, GGA2, HLA-DQA2, COG7, HLA-DQB2, SPRYD3,
MIR4718, MAMLD1, MIR2114, SOCS1, NRG3, NOTCH4, PPT2-EGFL8, PPT2, LOC100507547, PRRT1, FKBPL, AGER, AGPAT1, PBX2, RNF5, EGFL8, GPSM3, CLEC16A, HHIPL1, PSMB8, TAP2, PSMB8-AS1, MIR4330, UBN2, PSMB9,
TAP1, IL21R, PLA2G10, BFAR, ITPR3, IL23A, PAN2, APOF, STAT2, TIMELESS, MIP, ARL6IP1, SPRYD4, COQ10A, CS, RBMS2, GLS2, LYRM1, NABP2, MAGEA5P, MIR105-2, MIR105-1, MIR767, MAGEA12, MAGEA3,
MAGEA6, CSAG1, FLJ21408, PNMA5, USP31, SCNN1B, HS3ST2, CACNG3, PNMA3, ARHGAP17, RBBP6, SH2D4B, RPS15A, TIPE1, MYDGF, NELFE, MIR1236, SKIC2, C4B, DXO, WHR1, C4B_2, C4A, TNXA, CYP21A1P,
CYP21A2, NTAN1, HSPA1L, LSM2, CFB, EHMT2, HSPA1A, SLC44A4, ZBTB12, C2, SNORD48, HSPA1B, NEU1, SNORD52, SNHG32, VARS1, VWA7, SAPCD1, EOLA2-DT, FSIP2, LOC285847, CLPSL2, ETV7, MIR5690, ARMC12,
LHFPL5, EOLA2, XYLT1, ZNRF3-AS1, FAM86HP, GSG1L, VMA21, GPR50, PRRG3, FATE1, CNGA2, ZNRF3, MIR452, GABRE, MAGEA4, HLA-DOB, ATP13A4, ATP5F1B, BAZ2A, SNORD59B, SNORD59A, LINC00907, THUMPD1, C22orf31, SMG1,
DYDC2, DYDC1, MAT1A, BCAR4, CYP46A1, ANKRD52, PRXL2A, SLC7A5P1, SPN, QPRT, ZC3H7A, LTA, NCR3, TNF, LST1, LTB, RNF41, KDM8, HLA-B, PARP12, NSMCE1, MAGEA10, LOC100533997, CETN2, GABRQ,
NSDHL, SCNN1G, BGN, FANCE, RPL10A, ABT1, TNRC6A, SLC5A11, RRN3, HMGN4, TOX, MSH5-SAPCD1, MSH5, CLIC1, MPIG6B, DDAH2, GDE1, TMC5, COL6A5, KNOP1, EML1, NSMCE3, CPPED1, KREMEN1, CCP110,
VPS35L, IDS, EOLA1-DT, SCAND3, ZP2, LDAF1, ANKS4B, ABCA15P, CRYM, MICA, AIF1, HCP5, PRRC2A, SNORA38, BAG6, APOM, DNAH3, SRPK1, SLC26A8, BRPF3, MAPK13, MAPK14, PXT1, PNPLA1, KCTD20,
MAGEA11, NAA40, PASD1, IGSF6, LOC613037, METTL9, CORO1A, PTGES3, NACA, HSD17B6, TAF11, GPRC5B, LOC642361, GPX5, TLCD3B, FIMP1, ALDOA, DOC2A, HIRIP3, INO80E, TAOK2, TMEM219, C16orf54, SNORD117, MCCD1,
DDX39B, ATP6V1G2-DDX39B, SNORD84, NFKBIL1, ATP6V1G2, DCUN1D3, PRSS16, H4C9, LOC100270746, H2BC11, H2BC12, H2AC12, H2AC11, MIR3143, ZNF322, DEF6, SNRPC, TCP11, PPARD, TEAD3, TULP1, LOC81691, LINC00240, CCNQ, DUSP9,
SSR4, ZFP92, IDH3G, PLXNB3, PDZD4, SRPK3, PNCK, SLC6A8, BCAP31, ABCD1, L1CAM, ZG16, KIF22, MAZ, PRRT2, ZNF185, BTN3A1, BTN2A2, BTN3A2, BNIP5, GP2, UMOD, PDILT, MIR3180-4, HCG11,
LOC285819, BTN1A1, C16orf82, BTN2A3P, BTN2A1, CCDC60, TMC7, COQ7, CLEC19A, ITPRIPL2, LY6G6C, LY6G6E, LY6G6D, LY6G6F, ABHD16A, MIR4646, LY6G5C, LY6G5B, CSNK2B, GPANK1, C6orf47, MTM1, HCG26, ATF6B, MICB,
ZNF76, ZCCHC24, PPIF, TRIM38, MIR514A3, MIR514A2, H1-1, HFE, H2AC4, ZMIZ1-AS1, H1-6, H4C3, H3C2, H2BC4, H2AC6, STK38, H1-2, H4C2, HCG9, H3C3, H2BC3, H4C1, H3C1, EOLA1, TMEM185A,
UBTF, SNX29P1, SLC4A1, MIR1275, SYT17, GRM4, COX8A, PRIM1, ZSCAN23, GPX6, HS3ST4, ACSM3, ERI2, IQCK, LINC00857, SPDEF, TMUB2, ATXN7L3, HROB, ASB16-AS1, ASB16, GDPD3, MAPK3, YPEL3, CDIPTOSP,
CDIPT, PAGR1, MVP, TBX6, RPS10, ILRUN, PPP4C, SEZ6L2, OR10C1, OR12D2, OR11A1, OR2H1, MAS1L, OR12D3, ASPHD1, KCTD13, TMEM254, TMEM254-AS1, ABCC6P2, ANXA11, FAM3A, CTAG2, GABRA3, SCUBE3, TRIM27,
GUSBP2, LOC401242, LOC100129636, ZNF311, OR2W1, OR2B3, OR2J3, MAGEA1, ZNF275, AVPR2, NAA10, RENBP, HAUS7, IL27, CLN3, APOBR, XPO6, NUPR1, SGF29, SULT1A2, SLC35E1, TMLHE, H3C8, H2BC10, H4C8,
H4C7, H4C6, H3C7, H2BC9, H3C6, PACSIN1, H1-3, H2BC8, H2AC8, ATP2B3, TUFM, MIR4721, RRN3P2, NFATC2IP, MIR4517, H1-4, H2BC5, MUC21, MUC22, BTN3A3, CDR2, NPIPA1, MTMR1, LINC00856, PDZD9,
UQCRC2, SRSF3, MIR3925, TRIM40, TRIM10, TRIM15, TRIM26, TRIM31, HLA-L, H2AC2P, HLA-C, RNF39, POLR1H, PPP1R11, HLA-J, H2BC1, H2AC1, SLC17A4, SLC17A1, SLC17A2, POLR1HASP, SMIM29, HMGA1, SLC25A39, MAGEA8,
BRCC3, MTCP1, CMC4, FUNDC2, PLAC9, ZKSCAN4, ZSCAN26, NKAPL, SMG1P5, ZSCAN9, TOB2P1, ZSCAN12, PRKCB, PGBD1, OR5V1, GMNN, OPN1MW, OPN1MW2, CD19, ANKS1A, RABEP2, DKC1, SNORA36A, MIR664B, GAB3,
SNORA56, C6orf62, RAB39B, CLIC2, BLTP3A, SLC17A3, ITGA2B, GRN, FAM171A2, OR14J1, GABBR1, HLA-F, MOG, ZFP57, UBD, ZMIZ1, HLA-F-AS1, IFITM4P, G6PC3, NUDT3, RPS10-NUDT3, HLA-G, SNORD32B, OR2H2, LINC01015,
LOC554223, HCG4, TMEM101, NAGS, MBL1P, LSM12, SFTPD, H4C4, H2BC6, LOC100288974, H4C5, H3C4, H2BC7, H2AC7, SBK1, KCNMA1, MUCL3, CCDC117, TEX28, TKTL1, HSCB, G6PD, IKBKG, CES5AP1, SULT1A1,
ZNF391, ZNF204P, VN1R10P, POM121L2, CHEK2, SMIM9, F8, SCGN, CD300LG, TMEM187, MIR3202-2, MIR3202-1, OPN1LW, TREX2, HCFC1, ARHGAP4, FAM215A, MIR718, IRAK1, MIR4639, MYLIP, DLG5-AS1, RPS24, POLR3A, DLG5,
ATXN2L, SPNS1, LAT, MOSMO, VWA3A, EEF2K, C6orf15, PSORS1C2, CDSN, HCG27, PSORS1C1, POU5F1, TCF19, PSORS1C3, SNORA70, RPL10, CCHCR1, GPR139, HMGB3, CD99L2, ACSM5, CDKN1A, AFF2, HCG18, HCG17,
PEX13, XPO1, RUNDC3A, BCL11A, ZDHHC8BP, CD2BP2, ARMC5, ZNF843, COX6A2, ITGAD, TGFB1I1, SLC5A2, ZNF267, ZKSCAN3, ZSCAN31, KAAG1, MRS2, ACSM1, TGIF2LX, RIPOR2, TDP2, MPP1, NOMO1, HDAC5, PPY,
PYY, OR2J2, GTF2H4, SFTA2, VARS2, MIR4640, DDR1, SLC10A3, OTOA, DEMA1, LOC339803, SANBR, MECP2, MIR484, STMND1, ABCC1, SNORA70B, ZNF165, ZSCAN12P1, GMPR, ACSM2A, ZKSCAN8, ZSCAN16, H3C10, LOC100131289,
H2BC13, H2BC14, H2AC13, H2AC14, MIR4432, H4C11, NDE1, H4C12, H2BC15, H2AC15, DNASE1L1, TAFAZZIN, HBZ, ZNF184, HCG22, RAB44, FBXW8, TRIM39-RPP21, TRIM39, RPP21, PUS10, REL-DT, REL, PAPOLG, ITGAX,
ITGAM, AHSP, YBX3P1, RUSF1, BCKDK, PYDC1, PRSS8, PYCARD, FUS, PRSS36, KAT8, TRIM72, OTUB1, CLUHP3, ALDH5A1, KIAA0319, KRABD5, ACOT13, HDGFL1, GPLD1, HLA-A, KATNIP, RRN3P1, MDC1, TUBB,
ATP6AP1, GDI1, FAM50A, LAGE3, PLXNA3, UBL4A, NRM, PPP1R18, CD24, AHSA2P, MPP2, ACSM2B, MARF1, FKBP5, COL6A4P2, OR2B6, H1-5, H2AC16, H4C13, H3C11, SH2B1, LOC100289092, ATP2A1, PCCB, NOMO2,
PPIL1, PI16, C6orf89, ATXN1, DTNBP1, CPNE5, MIR4645, TBC1D10B, DCTPP1, SEPHS2, MTCH1, PRSS53, ZNF646, VKORC1, ZNF668, TMCO5B, VBP1, NRSN1, PRL, LOC100862671, RBM24, MPV17L, CARMIL1, CEP20, MPP3,
EMD, CMAHP, MEOX1, LOC100130357, TBC1D7, FLNA, NRN1, USP34, MIR3691, FOXQ1, HLA-E, PPP1R3G, SLC35B3, F13A1, LYRM4, H3C12, H2BC17, OR2B2, H2AC17, RPP40, HULC, CCDC167, CMTR1, TBC1D22B, SOX14,
SOST, DUSP3, LOC100506207, GMDS-DT, MSL2, A4GNT, FOXF2, SEPTIN1, MYL11, ZNF771, FLOT1, IER3, CLPS, NBAT1, FGD2, SERPINB1, LINC01600, BRAF, GFOD1, CFAP97D1, C6orf136, DHX16, MIR877, ATAT1, ABCF1,
PPP1R10, GNL1, MRPS18B, PRR3, STX4, ID4, CAP2, CD83, SSR1, MCUR1, SNRNP48, NOL7, RANBP9, FOXL2NB, FOXL2, DSP, ECI2, SFTPA2, NME9, PRR23B, PRR23C, PRR23A, SOX4, PRP4K, FAM217A,
FAM50B, TEX56P, MBOAT1, STAG1, PIM1, SDR9C7, RDH16, RNF8, MIR4462, POLR3E, DBR1, ARMC8, CLDN18, RNF182, MDGA1, WRNIP1, ZNF48, SERPINB9P1, DZIP1L, LOC730183, FAM8A1, BMERB1, TUBB2B, CDYL, TUBB2A,
LOC100507194, BPHL, CTF1, FBXL19-AS1, BCL7C, MIR762, MIR4519, PHACTR1, PISRT1, IL20RB, KDM1B, HSD3B7, STX1B, ORAI3, SETD1A, FBXL19, SERPINB6, LINC01011, HIVEP1, SERPINB9, DIPK2A, FOXC1, BMP6, SIRT5, ZNF629,
MRAS, PHKG2, RNF40, CFAP119, ABCC6P1, BPESC1, MIR548A1, EDN1, BLOC1S6, MAK, TMEM14B, TMEM14C, RIPK1, HTATSF1P2, NQO2, ABCC6, STAT6, TMEM217, PPP2R3A, GLO1, TFAP2A, TFAP2A-AS1, SCARNA27, EEF1E1, LOC100289361,
SLC35G2, NCK1, SYCP2L, CHST2, U2SURP, GCM2, C6orf52, NMNAT3, FBRS, SNORA30, SRCAP, CLPSL1, BLOC1S5, EEF1E1-BLOC1S5, PIP5K1P1, NUP153, TXNDC5, MYLK4, BLOC1S5-TXNDC5, RBP1, PSMG4, RBP2, EIF3J, EIF3J-DT, TPMT,
NHLRC1, CTDSPL2, MED26, RREB1, ESYT3, MIR5689, LINC00518, FAIM, DUOX1, DUOXA1, DUOXA2, CEP70, SHF, PXDC1, MIR147B, COXFA4L3, SLC30A4, HMGN2P46, MYH11, UNC13C, RNF144B, TAC3, MYO1A, ZBTB39, ACKR5,
NAB2, SLC9A9-AS1, GCNT2, BTBD9, PXYLP1, SLC25A36, FMN1, ERVFRD-1, GOLM2, SMIM13, ADTRP, ELOVL2, PATL2, B2M, SLC28A2, ELOVL2-AS1, TERB2, MRPS22, COPB2, TRIM42, SPG11, LOC606724, SLX1A-SULT1A3, SLX1A, SLX1B,
LOC388242, BOLA2, LOC613038, SULT1A4, SULT1A3, BOLA2B, SLX1B-SULT1A4, LOC285768, PIK3CB, HUS1B, RIOK1, GATM, AFG2B, PAK1IP1, IRF4, LY86-AS1, TMEM170B, NEMP1, LRP1, RAG1, ZNF785, ZNF764, ZNF688, ZNF689, RAG2,
IFTAP, KCNK5, LY86, ERBB3, SAYSD1, GLP1R, SPSB4, NEDD9, KCNK16, KCNK17, TRIM69, TRAF6, SMG1P2, PDXDC1, LOC100131047, SQOR, GMDS, CASC15, MCEE, DEK, BCL11B, E2F3, NAV3, NPIPB5, PRR5L,
RRN3P3, SMG1P1, DNAH8, TSTD3P, OTOAP1, PKD1P1, SLC22A23, EIF5AL1, ZNF747, ZNF768, RNF7, GRK7, TNXB, ATP1B3, ZBTB38, ZFAND3, COQ3, KIF6, USP45, PNISR, DUSP22, CCNC, CDKAL1, RASA2, FAXC,
KIF13A, MIR548AI, PRDM13, PABPC5, LINC01012, PRR14, LINC02877, FOXN3, BEND3P3, RAMP2-AS1, RAMP2, CNTD1, VPS25, WNK4, COA3, JARID2, COPS2, NDUFAF4P1, MIR4716, DUOX2, FOXN3-AS1, KATNBL1, TFDP2, FOXN3-AS2, CLSTN2,
KRT16P2, POU3F2, FBXL4, SLC10A4, AVEN, EMC7, PGBD4, CHRM5, MIR2113, CAGE1, GABRA4, SECISBP2L, ZAR1, COX7B2

Low copy number (590):
YIPF5 GDPGP1 PKHD1L1 MIR3199-2 SEMA3D PITPNB MIR3199-1 TTC28-AS1 MN1 LINC00624 NCF1B STAG3L3 GTF2IRD2P1 NSUN5P2 LOC541473 CD2AP CRYBA4 CRYBB1 MIR3136 TMF1 KBTBD8 MIR4272 STAG3L2 PMS2P5 RCC1L
GTF2IRD2B PPARA GTSE1 TRMU TTC38 CDPF1 PKDREJ GTSE1-DT UPK3A MIR1249 KIAA0930 NUP50-DT PARVG RTL6 PNPLA3 LINC00207 LINC00229 POM121 WDR11 HSF2 WDR11-DT MIAT SNPH UBA3 LMOD3
ARL6IP5 GTF2IRD2 NCF1 LINC00898 MIR3619 MIRLET7B LINC00899 PRR34 PRR34-AS1 MIRLET7A3 LOC730668 MIR4763 WNT7B MIR4535 RIBC2 SMC1B MIR3201 LOC284933 SAMM50 MIR4762 PNPLA5 SIRAL2 RABL2B RPL23AP82 MAPK8IP2
LMF2 MIOX SCO2 NCAPH2 ADM2 ZBED4 LOC90834 SYCE3 BRD1 ALG12 KLHDC7B TUBGCP6 MAPK12 HDAC10 PIM3 IL17REL EDEM1 MIR4790 DRICH1 IGLL1 NUP50 PANX2 ACR CHKB-DT SHANK3
ARSA MOV10L1 MAPK11 ARL8B C22orf15 MMP11 VPREB3 ZNF70 CHCHD10 DYM CHKB GRAMD4 CERK MIRLET7BHG PARVB EOGT TYMP GUSBP11 RGL4 TPST2 EDA FRMD4B IGLL5 RAB9BP1 ATXN10
NBPF11 ARHGAP8 SULT4A1 PLXNB2 MLC1 EFCAB6 PHF21B AADAC SHISAL1 FBLN1 FNDC3A CELSR1 DENND6B SELENOO TRABD CRELD2 SBF1 RIMS1 AGA CACNA1C PLPP4 TTC28 MITF SUCLG2 PPP6R2
CELA1 MOXD1 PRR5 LOC392196 ZNF705D ZNF280A ZNF280B PLCB1 GALNT6 MIR3667HG PRAME LOC648691 TAFA1 GGTLC2 POM121L1P TBC1D22A TAFA4 FMNL1 HEXIM1 HEXIM2 C1QL1 USP17L7 USP17L2 TMEM198B DNAJC14
ORMDL2 GDF11 SARNP CD63 RDH5 HIGD1B ITGA7 TMT1B BLOC1S1 BLOC1S1-RDH5 FAM66D SNED1 ZNF84 BCR ZNF140 LOC100133267 DEFB130A KRT3 KRT1 KRT2 KRT76 KRT6B KRT5 KRT6C KRT6A
KRT74 KRT72 KRT73 OR6C75 OR6C65 OR6C76 OR6C2 OR2AP1 OR6C70 OR6C68 OR6C4 ACBD4 TMBIM6 NEIL3 MAGT1 PGAM4 CYSLTR1 COX7B PGK1 TAF9B FGF16 MICU3 DNAAF19 GFAP GJC1
KIF18B EFTUD2 LINC00592 KRT7 KRT81 ADAM11 SNORA49 CTSO KRT71 KRT78 KRT79 KRT77 LINC01278 ASB12 MIR1468 AMER1 SPIN4 OR6C3 KRT80 OR9K2 CDC42BPA LOC100130238 EP400P1 GALNT9 DDX51
NOC4L NCKAP5L CALCOCO1 MIR196A2 HOXC13 HOTAIR HOXC11 HOXC13-AS HOXC12 HOXC10 NMT1 DCAKD KRT82 TENT5D LRCOL1 LINC02874 ZPBP SLC25A18 FRMD8P1 KRT4 MTMR8 ZC4H2 LAS1L NFE2 LINC02381
LOC100240734 HNRNPA1 CBX5 MIR148B COPZ1 MIR3198-2 OR6C74 OR6C6 HOXC6 HOXC9 HOXC8 OR10A7 ATP7A RTL3 RHEBL1 ZNF385A GPR84 ITGA5 GTSF1 MCRS1 KCNH3 FAM186B TUBA1C SPATS2 TUBA1A
PRPH LOC100335030 FBRSL1 DNAJC22 TROAP C1QL4 KRT86 SH3BGRL ATP5MC2 EFNB1 NALF2 DBF4B ZNF10 EP400 MMP17 SFSWAP PUS1 MIR548M PABPC1L2A PABPC1L2B NAP1L6P NAP1L2 FAM226B FAM226A CPT1B
CHKB-CPT1B ZC3H12B AMIGO2 RAN LOC100240735 SMUG1 MIR615 HOXC5 HOXC4 TAFA5 LPAR4 RND1 PRKAG1 KMT2D WNT10B DDN CACNB3 DDX23 MIR4328 P2RY10 ADCY6 MIR4701 DHH CCNT1 SPMIP11
YIPF6 FMNL3 SNORA2B PRPF40B MUCL1 GLYCAM1 TUBA1B LMBR1L LACRT PPP1R1A NCKAP1L DCD PDE1B FLJ12825 UBE2DNL XIST TSIX ZNF26 SATL1 STARD8 POU3F4 PJA1 MEIOC CCDC43 P2RX2
BRWD3 POF1B ZNF711 SMARCB1 ULK1 CHIC1 MAP2K4P1 CDX4 PCED1B-AS1 PCED1B MIR4698 OR10P1 OR6C1 ABLIM2 NEUROD4 STX2 ZNF605 ATRX FKBP11 ARF3 WNT1 LYLDT1 ANP32D OR8S1 LALBA
MIR1291 SNORA2A SNORA2C KANSL2 MIR374A MIR374B MIR421 MIR545 MIR374C ZCCHC13 RLIM FTX UPRT HMGN5 ZNF268 AR EDA2R FZD2 RPAP3 TMPRSS12 CSRNP2 TESPA1 MIR223 KRT8 PHKA1
ARHGEF9 H1-7 ZNF641 DRC2 GPR174 ITM2A SLC16A2 JPX ENDOU LETMD1 TMT1A HIGD1C MGAT4C LRIG3 LINC01257 CPXCR1 CYLC1 HDX NEXMIF KRT83 DAZAP2 BIN2 POU6F1 SLC11A2 TFCP2
KRT84 PGAM5 FZD10 FZD10-AS1 LOC100132741 LINC00891 ADGRF5 PLCD3 TBX22 ALG10 SLC38A2 APOOL FCN2 FCN1 MIR3689D2 MIR3689D1 MIR3689F MIR3689A MIR3689B MIR3689E MIR3689C SLC48A1 SMAGP SLC16A7 HEPH
LOC401557 LOC100190940 INGX OGT TAF1 CITED1 RPS4X CCT2 MIR3913-1 LRRC10 MIR3913-2 ADGRF1 PIWIL1 DYRK2 CHFR PBDC1 KLHL4 TTC3P1 MAGEE2 ZDHHC15 ABCB7 XPOT LYZ MIR1279 TBK1
MIR548C MIR548Z HDAC7 RAPGEF3 YEATS4 CAND1 MIR650 VSIG4 SNORA22 CCT6A2P ASB8 CXCR3 GCNA PFKM PDZD11 KIF4A GDPD2 ARR3 RAB41 PIN4 ERCC6L SENP1 RPS26P11 GOLGA3 TMEM106C
COL2A1 CCDC184 OR10AD1 AVPR1A GUSB VKORC1L1 MAGEE1 SLC38A4 RXYLT1 KICS2 LINC00174 CPSF6 GNS TNFRSF21 LLPH ANKLE2 RPSAP52 HELB ZMYM3 ITGB1BP2 GJB1 NONO DLG3 AWAT1 P2RY4
FLJ44635 HDAC8 TMEM248 SBDS KCNMB4 PTPRB CHM LOC493754 BEST3 SLC15A4 MIR384 GTF2IRD1P1 RABGEF1 C12orf56 ASL CRCP OLFM1 LOC100507250 SLC35E3 TBC1D30 RAP1B SNORA70G MIRLET7I LINC01465 MON2
LINC01098 CNOT2 SPDYE7P TBL2 MLXIPL BCL7B SBDSP1 TMBIM4 CXorf65 IL2RG SNX12 FOXO4 SLC7A3 IGBP1 VDR

Gene list: EJM
cell line derived from haematopoietic_and_lymphoid_tissue (Cancer Cell Line Encyclopedia)
